ZNF618 (zinc finger protein 618)
Homo sapiens, ChEA3 tissue library, urinary

Content: genes co-expressed with the factor in samples of this tissue

Co-expressed genes (300):
NR2F2, FAM171A1, SMO, SSBP3, ARHGEF17, DACH1, ADAMTS15, RNF144A, AC009336.19, RTL5, ELFN1, TRIL, TCF21, NEO1, HOXD4, DOC2B, DCHS1, RIMBP2, WT1, FREM1, TRIB2, ALDH1A2, NREP, SETBP1, ZNF467,
PTK7, ITM2C, PKDCC, ZNF362, ADAMTS16, GPC3, FZD1, TSPYL4, TEAD2, DNMT3A, CTDSP2, MYH10, ZBED3, TSC2, FOXC2, PRDM11, ZNF423, RET, HOXD10, BCL9, CXCL12, SEMA6C, AUTS2, ARNT2, BACE1,
FRMD4A, PIP4K2B, CLIP3, ADGRA2, CACHD1, NCAM1, COL26A1, ADAMTS10, NR2F1, SALL1, CCDC8, FZD4, ROBO2, KLHL14, PCDHGC3, ITGA9, NES, MOXD1, DPP6, THSD7A, CDH20, FBN3, SCUBE3, NISCH, AP2A2,
CPAMD8, EVL, KIF26B, MEST, LHX1, CLCN5, PAX2, KCNC3, PLEKHG2, ZMYM3, TSHZ1, KBTBD11, SPOCK2, LMX1B, HIPK2, MAGED2, SULT1E1, IL11RA, LTBP3, CLDN19, PCDHGA2, IL17RD, ARHGEF40, RCBTB2, SAMD11,
PNMA3, ZBTB46, ADAMTS7, CRB2, MEX3A, EMID1, GFRA2, ARGLU1, BTNL2, KANK4, COL21A1, GPRC5B, DENND5B, DACT2, CRTC1, NINL, BCAM, LRRC4B, FBXL7, BAHCC1, GNAS, PBX2, TSPOAP1, APLNR, MEIS2,
NTRK2, ATN1, FGFR2, TTC28, ADGRL1, HOXD9, ZNF135, HOXB3, ZNF300P1, DACH2, SHISA3, MYO15B, GPR173, TENM4, HOXB6, NFATC4, BRD3, PLCG1, UNC5C, PODXL, PCDHB15, PCDH18, NPHS1, EFNB3, CUX1,
INPPL1, DTX3, NYNRIN, GLI1, AGTR2, KNDC1, HEPH, SMARCD3, GRIK5, DDN, HIF3A, SHC2, HOXD3, WDR86, OBSL1, EFEMP2, NOX3, ZNF300, PTPRO, COL4A4, FRAS1, SPATA13, CTDSPL, C1QTNF3, PALM,
TIA1, GABBR1, CUL7, UBTF, PTOV1, MEIS1, PEG3, IKZF4, TNS2, BMP7, ZCCHC14, ZC3H7B, CD248, EDN3, RP11-366M4.14, TMEM8B, HOXD11, PTMS, CLIC5, HOXA3, COL27A1, DCAF5, POU3F3, HSPA12B, HOXC10,
MFAP2, PABPN1, ANGPT1, MLLT1, SYNGAP1, FGD1, HOXB8, NPR2, SF1, GLG1, HOXC4, PLXNA4, PATZ1, SLC22A17, LHFPL3, NID1, TRIM44, CPXM1, MXD4, TMEM178A, TBKBP1, TCF12, TMEM98, TCF7L1, IFT140,
GPX7, ZSCAN18, ZFTA, TMCC3, PTPRD, CACNA2D2, PDGFRB, CCN4, KAT6B, RERE, HOXA5, PRRC2B, VASH1, PAX8, SCARF2, HOXB5, DLG4, ST6GALNAC3, HMCN1, HIP1, PCDHGA3, GIGYF1, MDK, FLRT2, ADD1,
SPPL2B, ITGA8, PHF2, MBD6, CCDC198, JUND, NOL4L, ZNF827, DDAH2, SEPTIN6, CNTFR, C20orf96, LAMB1, TGIF2, SHROOM3, LRRIQ1, OLFML3, AFP, CDH11, DBN1, DCAF7, COL9A1, EBF4, LAMB2, DNALI1,
ABCA2, MARCKSL1, BCL7A, SOX12, GLYR1, DPY19L2, EMX2, MST1L, APBB3, REC8, IFT172, MAFB, NOVA1, UNK, PACS2, ADD3, FERMT2, FAM171A2, TTYH3, HIC1, ZNF521, ACIN1, ERBB4, NAALAD2, DZIP1
